Organism: Rattus norvegicus
Source: miEAA, GO Annotations indirect mature

microRNAs (3):
rno-miR-206-3p rno-miR-375-3p rno-miR-433-3p

microRNA set: hypoxia-inducible factor-1alpha signaling pathway (GO:0097411)
